Organism: Homo sapiens
Source: ChEA3 tissue library, ovary
Content: genes co-expressed with the factor in samples of this tissue

Co-expressed genes (300):
NOPCHAP1 MPV17L FAM221A SAG SLC35E3 TBC1D8B ADAMTSL3 CDKL5 FRK TSPAN10 CYB5R5 FAM241A RPAP2 BLOC1S6 TRIM72 IGHVII-30-43 TSLIG3C MIPOL1 ZBTB8A ZNF26 HNRNPA1P54 LRRC57 RASEF TMEM212 AC092933.4
TOGARAM2 KIAA1328 SSTR2 MORC4 NUPR1 ASB3 GNRHR2 MAB21L3 RPS6KA5 ATP9B FAM228B ASTN2 LRMDA HLA-DQA1 ORAI2 MYLK3 RP11-814E24.1 NECTIN4-AS1 PCDHA4 CCDC122 ZNF66 SOD2 CCDC125 WDPCP TMEM45A
MPLKIP AC144838.2 CYSLTR1 ZNF506 YIPF4 GABPB2 ZNF445 AP4S1 AL354828.2 AL691477.1 ADAMTS4 FSIP2 ABCC9 HINFP L2HGDH HELB CLN5 TCF23 KLRD1 BORCS8 SLC4A1APP2 AC007347.1 DPPA4 METTL2B MTND6P14
AGO3 C4orf36 TAF8 PEX26 MROH7 SEPTIN7P2 CFAP69 ACTR3BP2 NEGR1 OPHN1 ODF2L ZNF556 GDPGP1 POU2AF1 TMEM192 NDUFV3 KCNK6 AC004824.1 AC004824.2 CTB-159G17.3 SFI1 CT476828.21 CT476828.5 ZNF273 C12orf76
REXO1L1P ZNF844 CFAP53P1 ZNF101 RP11-307A17.2 CTA-369K23.1 ZNF383 RP11-124L9.2 SKINT1L CCT6B RP11-59E19.3 ARMC10 CACNA1A ATP10B STK33 ZC3H11D MTCO1P49 AC073657.1 RP11-740C1.2 AC131263.1 AC073065.3 KPNA5 CA5A CACNA1D PEAK1
TRMT9B PDE12 TCAF2 MTRFR RP11-335L23.2 INTU MTND5P17 RILPL2 KIAA2012 NEDD4 ZNF426 CYP3A5 RP11-189G24.2 MTND2P15 CCNT2P1 MORN3 MTCYBP15 HLA-V AC090154.1 HOOK3 RP11-362I1.2 ZNF519 RP11-286N22.8 PIPSL MTND1P31
FGF13 KCNE4 RNF125 IGHVII-20-3 PCSK5 AC009060.1 CT476828.20 SLC20A1P1 PPP1R26P3 CCL5 AC130464.1 MPTX1 LYRM7 AC073464.6 ZNF37BP MTND1P30 MTND2P7 TCEANC2 DUX4L19 AC018717.2 RP11-157E21.2 RP11-432M8.15 AC073333.1 EPB41L4A MDM4
ZNF382 MTND2P22 GTF2IRD2 MTCO1P47 SLC1A6 TOR1AIP2 ZNF557 MTND4P18 ZNF585B DNAL1 OR5AP1P UNC80 MTND2P33 IGHVIII-20-2 WBP1LP1 MARK2P10 ZSCAN30 SGO1P2 MTND2P20 SERTAD4BP AL353898.1 RP11-44M6.3 P2RX5-TAX1BP3 EFCAB11 RP11-864N7.1
SLC66A2P1 NIBAN3 C17orf75 NUP42 ADAM32 MTCYBP31 BTBD19 ZNF7 CYCSP53 C2orf92 RP11-68D16.2 MROH4P FMO10P ZNF791 ATXN3 ZNF674 DDHD1 AL645728.1 ZNF587 ZNF280D RP11-74M13.4 MTND6P20 ZC3H8 SLC38A6 AC105443.2
RP11-1217F2.18 POU5F2 AL596220.1 MTND6P15 RP11-747I9.1 RP11-566K19.12 PNPT1P2 HMGB1P39 MTATP6P14 GPR82 GSTO2 FAM166AP5 PARP15 ELL2P2 CHP2 BTBD7P1 CFLAR RP11-790J24.2 KYNU SCAI UBXN2A DMAC2L AC073072.6 OR8L1P TIGD1
LSAMP RP11-408E1.1 RP11-25D10.2 ZNF562 NANOG MTND6P2 NMNAT1 OR5BN1P ZNF397 MTND2P4 FBXL18 ALG14 AL132640.1 SFT2D2 SPIRE2 CEACAM22P ZPR1 AC093826.1 ZNF965P KCNB1 RP11-111M22.2 OLA1P3 NPM1P40 PPP1R26P2 FAM166AP2
ZNF154 AC004022.7 OR4C49P MTCYBP12 RP11-173M1.3 AL049794.1 OR5W1P DUX4L17 RP11-953B20.2 AC073465.2 OR4K16P TACC2 CBX1P5 PGBD4 PCSK7 CTD-2008O4.1 AACS CTD-2267G17.2 MTND5P18 IGHVIII-13-1 CHST12 RP11-234B24.5 LCLAT1 METTL21A RP11-1217F2.17

Transcription factor: ZBTB25 (zinc finger and BTB domain containing 25)
